# PD226246

Organism: Homo sapiens
Source: Probes & Drugs

Targets (11):
- AMPC: biochemical pActivity 4.45
- APLNR (apelin receptor): biochemical pActivity 4.71
- BLA(TEM-2): cellular pActivity 5.2
- CCR6 (C-C motif chemokine receptor 6): biochemical pActivity 4.78
- DNAB: biochemical pActivity 5.92
- FFP: biochemical pActivity 4.3
- HSP90AA1 (heat shock protein 90 alpha family class A member 1): biochemical pActivity 5.62
- PF3D7_1443900: biochemical pActivity 5.39
- RAD51 (RAD51 recombinase): biochemical pActivity 5.55
- RORC (RAR related orphan receptor C): biochemical pActivity 4.75
- TGR: biochemical pActivity 5.45
